# dorsal/ventral axis specification

Organism: Drosophila melanogaster
Source: Gene Ontology annotations
Aspect: biological process
Evidence codes: IDA direct assay; IGI genetic interaction; IMP mutant phenotype; NAS non-traceable author statement

The establishment, maintenance and elaboration of the dorsal/ventral axis. The dorsal/ventral axis is defined by a line that runs orthogonal to both the anterior/posterior and left/right axes. The dorsal end is defined by the upper or back side of an organism. The ventral end is defined by the lower or front side of an organism.

Genes annotated directly (24):
- wek (weckle): involved in, IMP PMID:16782008
- Myd88 (Myd88): involved in, IMP PMID:12559494
- Tl (Toll): involved in, IMP PMID:16782008; IMP PMID:2449285; IGI with Tl PMID:3931918; IMP (occurs in embryo) PMID:3931919; 1 more
- mael (maelstrom): involved in, IMP PMID:9409682
- Vml (Vitelline membrane-like): involved in, IGI with pip PMID:19540119
- dl (dorsal): involved in, IGI with Spn27A PMID:14654000; IGI with Tl PMID:3931918
- pip (pipe): involved in, IGI with gd PMID:11076773; IGI with ndl PMID:11076773; IGI with wbl PMID:11076773; IMP PMID:11076773; 5 more
- dpp (decapentaplegic): involved in, IMP PMID:10903186
- ndl (nudel): involved in, IGI with ea PMID:1425342; IMP PMID:1904007; IMP PMID:28179368; IMP PMID:7671306; 2 more
- Med (Medea): involved in, IMP PMID:9502722
- faf (fat facets): involved in, IGI with dpp PMID:22745309; IGI with Med PMID:22745309; IMP PMID:22745309
- Cbl (Cbl proto-oncogene): involved in, IMP PMID:11051547
- N (Notch): involved in, IMP PMID:23861806
- D (Dichaete): involved in, IMP PMID:16894603
- aos (argos): involved in, IMP PMID:10570469
- wbl (windbeutel): involved in, NAS PMID:10449356; IGI with ea PMID:1425342; IMP PMID:9420336; IMP PMID:9568717
- snk (snake): involved in, IGI with ea PMID:1425342; IGI with Spn27A PMID:14654000
- clos (closca): involved in, IMP PMID:28179368
- ea (easter): involved in, IMP PMID:12421704; IMP PMID:1425342; IGI with Spn27A PMID:14654000; IMP PMID:2107028; 2 more
- gd (gastrulation-defective): involved in, IMP PMID:10922064; IGI with ea PMID:1425342; IMP PMID:1739964; IGI with pip PMID:19540119; 1 more
- Pkc98E (Protein C kinase 98E): involved in, IMP PMID:23861806
- spz (spatzle): involved in, IGI with Spn27A PMID:14654000; IGI with pip PMID:8026333; IDA PMID:9533958
- cact (cactus): involved in, IMP PMID:10842059
- cactin (cactin): involved in, IGI with cact PMID:10842059; IMP PMID:10842059

Further genes annotated to more specific terms (49):
asun bai BicD cic CkIIalpha CkIIbeta cnc cni CSN5 csw Dhc64C Dp Egfr egl enc flw Fmr1 gammaTub37C glo grk jvl Khc krimp lig Lis-1
loco milt mir-184 mus301 orb Parp1 pll Raf rin sel Shc sktl sll sog spn-A spn-B spn-D spn-E spoon sqd sty Syp tld tsu

Identifier: GO:0009950
Synonyms: dorsal-ventral axis specification; dorsoventral axis specification
Parent terms: is a axis specification; part of dorsal/ventral pattern formation
Child terms with annotated genes: oocyte dorsal/ventral axis specification (38); zygotic specification of dorsal/ventral axis (2); dorsal/ventral axis specification, ovarian follicular epithelium (15); polarity specification of dorsal/ventral axis (6)
